Organism: Homo sapiens
Source: BloodGen3 blood transcription modules
Method: co-expression across 16 blood transcriptome conditions

Genes (23):
SLC44A2 DGLUCY TMEM43 TAPBP WTAP TENT5A WASHC1 GAK RBM23 TNK2 LOC389541 CYTIP ADAM19 NDE1 CD68 HGS GLIPR1 CXCR4 PAK2 CCM2 TCF25 EGLN2 BTN2A1

Module: M14.22
Module aggregate: A32
